Structure: ABalpapp
Species: Caenorhabditis elegans
Database: WormBase anatomy annotations
Description: embryonic cell
Identifier: WBbt:0006607
Parent terms: is a embryonic cell

Genes expressed here (6):
- hlh-2 (Helix-loop-helix protein hlh-2): WBPaper00002826
- pha-4 (Defective pharyngeal development protein 4): WBPaper00040986; WBPaper00003134
- elt-6 (Transcription factor elt-6): WBPaper00004833
- egl-18 (Putative transcription factor egl-18): WBPaper00004833
- hcp-3 (Histone H3-like centromeric protein hcp-3): uncertain, WBPaper00005281
- pes-1 (Forkhead box protein pes-1): WBPaper00040986; WBPaper00001926

Genes expressed here: WBPaper00040986 (27):
- aptf-4 (Transcription factor aptf-4)
- attf-2 (AT hook Transcription Factor family)
- B0310.2 (C2H2-type domain-containing protein;Putative zinc finger protein B0310.2)
- ceh-27 (Homeobox domain-containing protein)
- die-1 (C2H2-type domain-containing protein)
- dpl-1 (Transcription factor dpl-1)
- egl-27 (Egg-laying defective protein 27;GATA-type domain-containing protein)
- F16B12.6 (DUF7747 domain-containing protein)
- fkh-4 (Forkhead box protein fkh-4)
- gadr-1 (pseudo)
- glp-1 (glp-1/Notch intracellular domain)
- hmg-1.2 (High mobility group protein 1.2)
- isw-1 (Chromatin-remodeling complex ATPase chain isw-1)
- lin-13 (Zinc finger protein lin-13)
- lsy-27 (Zinc finger protein lsy-27)
- mep-1 (MOG interacting and ectopic P-granules protein 1)
- mml-1 (BHLH domain-containing protein;Protein WBSCR14 homolog)
- moe-3 (CCCH-type zinc finger protein moe-3)
- nfyb-1 (Nuclear transcription factor Y subunit nfyb-1)
- sdc-2 (Sex determination and dosage compensation protein sdc-2)
- sdz-28 (BTB domain-containing protein)
- sea-1 (T-box transcription factor 18)
- sma-9 (Transcription factor sma-9)
- swsn-7 (ARID domain-containing protein;SWI/SNF chromatin remodeling complex subunit swsn-7)
- T22C8.3 (C2H2-type domain-containing protein)
- tbx-11 (Putative T-box protein 11)
- ZK185.1 (C2H2-type domain-containing protein;Coiled-coil domain-containing protein 52)
